Organism: Homo sapiens
Source: Enrichr library Virus-Host PPI P-HIPSTer 2020
Set type: human proteins that interact, or are predicted to interact, with a virus or viral protein
Resource: http://phipster.org/

Genes (51):
- DDX20 (DEAD-box helicase 20)
- DDX17 (DEAD-box helicase 17)
- VCP (valosin containing protein)
- TERF2 (telomeric repeat binding factor 2)
- DDX39B (DExD-box helicase 39B)
- HNRNPR (heterogeneous nuclear ribonucleoprotein R)
- ELAVL1 (ELAV like RNA binding protein 1)
- APP (amyloid beta precursor protein)
- STAT3 (signal transducer and activator of transcription 3)
- HSPA4 (heat shock protein family A (Hsp70) member 4)
- INO80 (INO80 complex ATPase subunit)
- PKM (pyruvate kinase M1/2)
- DDX1 (DEAD-box helicase 1)
- RB1 (RB transcriptional corepressor 1)
- TDRD12 (tudor domain containing 12)
- DDX5 (DEAD-box helicase 5)
- YWHAG (tyrosine 3-monooxygenase/tryptophan 5-monooxygenase activation protein gamma)
- DDX21 (DExD-box helicase 21)
- EP400 (E1A binding protein p400)
- DDX31 (DEAD-box helicase 31)
- YWHAZ (tyrosine 3-monooxygenase/tryptophan 5-monooxygenase activation protein zeta)
- DDX43 (DEAD-box helicase 43)
- PABPC1 (poly(A) binding protein cytoplasmic 1)
- HSPA8 (heat shock protein family A (Hsp70) member 8)
- DDX54 (DEAD-box helicase 54)
- RBM8A (RNA binding motif protein 8A)
- DDX18 (DEAD-box helicase 18)
- ERCC6 (ERCC excision repair 6, chromatin remodeling factor)
- DDX50 (DExD-box helicase 50)
- TERF1 (telomeric repeat binding factor 1)
- YWHAQ (tyrosine 3-monooxygenase/tryptophan 5-monooxygenase activation protein theta)
- RAD54L2 (RAD54 like 2)
- DDX39A (DExD-box helicase 39A)
- CHD1 (chromodomain helicase DNA binding protein 1)
- DDX27 (DEAD-box helicase 27)
- SMARCA5 (SNF2 related chromatin remodeling ATPase 5)
- MAGOH (mago homolog, exon junction complex subunit)
- DDX3X (DEAD-box helicase 3 X-linked)
- EIF4A3 (eukaryotic translation initiation factor 4A3)
- SRC (SRC proto-oncogene, non-receptor tyrosine kinase)
- GRB2 (growth factor receptor bound protein 2)
- CHD6 (chromodomain helicase DNA binding protein 6)
- ESR1 (estrogen receptor 1)
- DDX6 (DEAD-box helicase 6)
- ATM (ATM serine/threonine kinase)
- SMARCA4 (SWI/SNF related BAF chromatin remodeling complex subunit ATPase 4)
- DHX9 (DExH-box helicase 9)
- DDX53 (DEAD-box helicase 53)
- EP300 (EP300 lysine acetyltransferase)
- RAD23B (RAD23 nucleotide excision repair protein B)
- BRCA1 (BRCA1 DNA repair associated)

Gene list: Orf virus ORF069 early transcription factor VETFs
